JHH2
Homo sapiens, Harmonizome dataset CCLE Cell Line Gene Expression Profiles

cell line derived from liver (Cancer Cell Line Encyclopedia)

Set type: cell line
Association: gene-cell line associations by differential expression of gene across cell lines
Measurement: gene expression by microarray

High expression (437):
GPAM, AADAC, MAPRE3, SNAI1, BMP2, MMP14, PNMA1, DAPK3, MAPK8IP2, TPST1, DDAH2, TM2D1, CD151, TGFB2, COL10A1, PLXNA4, MAPK8IP1, ASCC2, CDKN2B, GRIA3, DGCR2, CYB5R3, PID1, MSN, TECTB,
ASL, TCIM, LIPG, SIGIRR, MAGT1, SOD2, CLIC1, JCAD, PGM2L1, FILIP1L, MOSPD3, MN1, RTL8C, HECTD3, TYMP, LOC145783, MID2, GRB10, DNER, CTSZ, MMP24, SELENOO, VSTM4, MXRA5, GNB2,
SRRM3, MYSM1, C1QTNF1, CD99L2, HAO1, PNPLA8, PSMD13, GNG12, JOSD2, TSHZ2, PGAP6, CREB3L3, MAGEE1, SMURF1, TUBA4A, MAP3K8, DEXI, TMEM184B, CLDN14, ROS1, MICAL2, BMPER, LIMK1, FLRT3, FLNA,
APCDD1L, CCDC71L, ST3GAL1, HIF1A, GPRC5B, ARFGAP3, ADGRF4, ZYX, LAMP2, FAM171A2, FBXL13, ABCD1, DNAJB2, PTGFR, TPST2, CXCL6, FUT8, PDLIM2, RHBDD2, LEPROT, MAPK11, STMP1, LOC100507507, SELENOM, MBTPS1,
DACT1, EXT2, EDA, LOC100499489, SEC14L4, APLF, CHPF2, TFIP11, LHB, ZFY, SLN, GNAZ, NCKAP5, CLIP2, DLGAP4, MBLAC1, COLGALT1, NF2, GZMM, SGCA, ARHGAP5-AS1, RTL8A, FOXL1, JOSD1, LRRFIP1,
RHOC, ARFGAP1, TAGLN2, LOC100505985, UBE2H, SLC22A3, KDELR1, TPM4, IL13RA1, AP2A1, GALNT2, ERF, ART4, CDH6, CROT, C7orf33, POMGNT1, TGFBR1, FNDC3B, TMEM44, XAB2, TMEM92, YWHAG, RRAS, CETN2,
C11orf86, ATG9A, DCAF4L2, TBC1D25, PGM1, TMEM132A, PJA1, SLC35E4, ATP7A, WNT7B, UFD1, GPR88, ZNF358, TGFB1, EPHB6, NUBPL, ZC3H12A, EFNB1, MORC2, ATP13A3, ZNF474, YIPF5, PTPRF, SLC10A3, OCRL,
R3HDM4, ZMAT5, LRRC41, RASD2, GPC6, DUSP18, SPATS2L, TBC1D10A, CEP89, TBC1D8B, SMTN, YKT6, MICALL1, NRBP1, PIK3IP1, LTBP1, MTMR3, DCBLD1, UBE2F, TUBA4B, SCN1B, HYI, FAM3A, SIRPA, RNF128,
ZMYND11, TOLLIP, SLC39A7, LARP6, PNMA2, KIAA0930, CSMD2, FMR1NB, URGCP, OTUD1, MRTFA, FOSL2, DPP9, C1S, PKM, SMAD7, FNDC4, ORM1, MORF4L2, GYS1, FIBIN, STX4, PLCXD3, LOC100132891, PMEPA1,
ARMC10, SEZ6L2, CUL1, MBOAT7, STYXL1, PSMC4, BCL3, MAPK12, SH3GLB1, TM9SF1, MYADM, DENND11, AP1M1, TMEM185B, NALF2, SULT1B1, ACTB, LFNG, SERPINE1, IRAK2, ZNF777, P3H1, MSC, DAXX, SLC25A43,
DNAL1, ZFP36L1, IFT43, ARHGEF40, SEMA4F, LRRC37A3, IL32, TNS1, MEAK7, FBXO2, BET1L, PDZD11, MOGS, CDC42EP1, EGLN3, GOPC, RTN2, MYH9, KCNQ3, LMAN2L, MUC15, MOSPD1, TMEM248, CDA, TRIM36,
NR1H2, IGF2BP3, SPON2, CAP1, THOC5, EDEM2, IL33, FAHD1, AKT1S1, TNFRSF11B, TOM1, SND1, ANKRD13C-DT, TUBA3C, ACTR1A, CEMIP, EXTL3, MICAL1, NUCB1, NLRP5, PCYOX1, BRAT1, ACTN1, MAFK, CCL7,
EZHIP, XIAP, KIF3C, DRG1, HBP1, LRP10, C1orf94, GALNT10, ITGA5, ST20-AS1, SLC4A2, GABRE, CDK5, DAD1, CCL26, MED16, RNASE4, DNAJB1, PLIN3, ESS2, MAP1LC3B, APMAP, CD68, SBF1, CALU,
PGM3, MAOB, GRID1, C3, EPYC, C5orf58, FSTL3, SMCO3, ZNF503-AS2, TIMP4, SMOX, SERPINB2, PACSIN2, MATN3, A4GALT, GMPPA, CRCP, SOCS6, OAF, SNTA1, PEDS1, UBE2A, PVR, CNPY4, ILK,
SEC23A, TRPA1, SPTBN1, CCDC3, IER3, ORM2, VAMP7, KYNU, TTYH3, CACNG7, RAB22A, IRGQ, AP1S1, FKBP8, IGSF3, KCTD5, SMARCAL1, RNF24, SYNPO, COMMD3, XXYLT1, PSME4, CSRP1, SRRD, LIN37,
PLOD3, MLLT11, ATP6V0D2, WLS, JAK1, EREG, PGK1, MPST, ZFPL1, PCDHB11, LRRC72, LRRN2, MAPKAPK2, SDC1, RALB, ECHDC3, TMEM185A, BOK, TMED10, NLGN4Y, YIF1B, SRPX2, DPY19L1, EXT1, ELFN2,
TEAD2, VEGFA, ZFYVE1, COMMD9, LRWD1, FLOT2, UBTD1, DCTN1, JUNB, YPEL5, PCDHA6, PLPP4, TMEM158, RNF11, PSMD10, ITGA2, PSMD14, DESI1, INSYN1, FAM177A1, MICAL3, NCF2, CD81, SPTAN1, ACP2,
ALB, FSCN1, SAMD4A, ABCB8, RBFOX2, TRBV25-1, KCTD16, GBF1, IL1A, LOC286437, RIC8A, CFAP47

Low expression (477):
TRPM1, LRRC28, MRPL46, EDRF1, GTPBP8, C2CD5, QSOX1, CMSS1, ABHD16B, RSRP1, KHDC4, TMEM128, NPM3, LOC100507217, ATP5MJ, TSEN15, RBM4, MEF2A, MIER2, ATP8A2, CCDC81, ANKRD27, ITFG2, ANAPC5, DTNBP1,
HDDC3, MRPS25, IPO8, CHD2, SNHG1, SNHG10, CHRNA5, HDHD5-AS1, LOC100506289, SLC25A36, H4C4, FRMD7, CSAD, N4BP2L2, PPP1CC, LINC00473, ASGR1, RPAIN, TMED3, NPHP4, L1TD1, KIF9, MRPS11, MIF, C12orf57,
ELF4, TMEM126B, ATP5MC1, KLRA1P, NT5DC2, IGSF9B, TRIM52, POLG, SDR39U1, GRIPAP1, ATP6V1A, RAD52, TTC23, GBA2, ZNF354A, MDM4, MRPL57, MCM9, NRDE2, PRELID3A, MTHFD2, QTRT2, PTPN18, DNAJC19, ZNF586,
TMEM106C, COPS2, NHLRC3, YARS2, KCNAB3, MREG, SLC45A4, HK1, TMEM25, RPTN, SELENOH, GLRX5, ANAPC7, IQCB1, CFAP46, EXOSC8, ETFRF1, MIF4GD, PCID2, MARVELD1, NXPH2, CEP57, LINS1, ERMARD, VPS33B,
SLCO4C1, LINC00314, ZBTB11, CCDC43, MRPL58, PLRG1, RMP64, THYN1, CCNT1, CREBZF, KANSL2, AASDH, CCNG1, FANCI, RNPC3, ABR, TUBGCP3, RBL2, FAM76B, DPP10, CDK5RAP3, CEP192, ATAD1, ZCCHC8, SLC7A1,
INPP5B, RECQL5, PKDREJ, ASNS, TRMT10A, ITIH4, SMU1, ZNF587, ATP6V1C2, AKR1D1, RPUSD4, SNX1, ETNK1, NQO1, KLHL12, SNRPE, VPS11, AEN, SIKE1, IGF1R, ATXN7, DLX6, PCF11, ENOPH1, STK24,
RSRC2, FMO1, ASB7, MITD1, IQCF2, RPS6KB1, LRRC56, C12orf76, UPK3A, TM2D3, PPWD1, GOLGA8A, CNPY1, AMY2B, CEP295, XPA, SMC1A, NOP14, SUZ12, AIMP1, PCNP, IL11RA, EED, KYAT3, SFXN2,
AFG3L2, LOC645188, BRCA2, BLM, H3-4, CIT, ABHD15, ZFP62, PAXX, RBMXL1, MATR3, TMEM255A, APOM, NR0B1, RSKR, PHB2, JMJD7, USP26, NARS2, IFNK, DAO, CDH15, SLC35E2A, KCNT1, MAB21L3,
ZNF776, BNIP1, LOC440434, SNHG15, HMBS, ALG5, SAXO6, VAMP1, AFMID, ZDHHC23, RERGL, CD163, OR5P3, H3C2, GPBP1, RUNX1T1, DELE1, ARGLU1, HINFP, HCN2, JAGN1, SLC25A26, LARS2, SLC6A6, HEXA-AS1,
DNAH17, TANC2, FAR1, BAG1, PAPOLA, ELK4, AGBL2, SFXN1, NEMP1, NHLRC2, ZXDC, APTX, PPAT, SLC35A5, SPOP, NOP2, TEX15, SREK1, SRSF8, FGFR1OP2, LINC00242, MRPL45, CFAP20, SURF2, TFDP1,
BAG5, TSFM, DCP2, TRMT10C, CENPK, KANSL1-AS1, ATP5MG, FBXL2, DHODH, LDHAL6B, EME1, PDS5B, CNBP, DOK6, PXMP2, PYCR1, EGF, POPDC1-AS1, POM121L9P, TAS2R14, TMEM51-AS1, MZT1, HUWE1, ACADL, UBE4A,
TMEM161B, EP400, ADIPOR2, PRC1, SETD3, AOC3, USF3, PGD, TICRR, RDM1, ALOX15, PAICS, PNLDC1, TIGIT, KSR2, NECAP1, STOML3, XRCC5, C10orf55, NUDCD2, CWC15, CYB5B, HHIP, TBX1, SLC26A1,
ALAS1, NUDT15, ABHD10, LETMD1, SLC35G3, USP3, HADH, ARL6IP4, DUS1L, SDHD, NDUFA9, RBM26, TOMM20, RPL28, GPR180, ARHGAP4, RNASEH2B, MCCC1, LUC7L3, SRRM1, ODAD2, PTEN, ZNF839, AHSA2P, PTTG2,
RPP25L, NCAPD3, PABPC1L, ARHGEF7, C1QTNF7, EIPR1, ZNF14, EDN3, BCKDHB, SBNO1, EXOSC7, PTPN2, VGLL4, NTNG2, CNOT8, LSM3, RIMS4, TUBA1A, MAPKAPK5-AS1, NAT14, NUDT21, ZNF124, LOC100506851, SPRR3, PPM1D,
CENATAC, MED1, OXNAD1, NEK4, DIMT1, RNFT2, JAM2, SNHG8, SNHG12, FANCL, CRNDE, NOB1, PALD1, RHNO1, PMPCA, KCTD4, JTB, IAPP, VGLL1, THG1L, IKZF4, TRIM63, RAD51AP1, ZNF384, SNRPD1,
CCR9, TM7SF2, MRE11, ZFC3H1, ZNF587B, LOC100506446, SCRN2, ATG3, ESCO1, ZBTB37, ZNF483, GNL3, SNHG20, NXPE3, NRXN2, F12, HIGD1B, ZNF195, ARHGEF19, MGAT3, TRIAP1, SEH1L, KRAS, ELP6, CEPT1,
CLASP2, FAM186B, NAA50, NDUFA12, RIMS1, OBSCN, SNAPIN, ATP5F1B, VWA1, TPP2, PNISR, KGD4, CUL5, SLC4A5, GALR2, CDH5, IL13, S100A5, KMT5A, NTRK2, AEBP2, WNT8A, SOAT2, FAM9C, PDILT,
RPL14, ANKS6, TMEM229B, DCAF12, GFRA3, KCNK15, PAQR8, FBXO4, H2AZ1, HEATR6, NAA25, KRR1, ITPKB, METAP2, ADAMTS9-AS2, SLC5A4, CNOT10, BTBD8, KIF17, PNPO, RPL15, IGLV4-60, PAGE4, EXOSC2, SLC35E3,
C16orf54, CDX4, MUC4, PLCL1, TMEM33, VPS36, RPS3, NME1, LOC401176, TMEM184C, COL9A1, HINT2, SARNP, MYH10, CACNA1C, ENPEP, INTS6-AS1, LOC284023, MRPL10, KNTC1, NAGS, APPL1, NSUN3, OMD, TRAF3IP2-AS1,
POP5, SCRT1
